Organism: Mus musculus
Source: MSigDB 2026.2.Mm, GO biological process

Members (24):
- Flna (filamin, alpha)
- Kcna1 (potassium voltage-gated channel, shaker-related subfamily, member 1)
- Kcne4 (potassium voltage-gated channel, Isk-related subfamily, gene 4)
- Sptbn4 (spectrin beta, non-erythrocytic 4)
- Kcne5 (potassium voltage-gated channel subfamily E regulatory subunit 5)
- Cav1 (caveolin 1, caveolae protein)
- Kcnk16 (potassium channel, subfamily K, member 16)
- Kcnj2 (potassium inwardly-rectifying channel, subfamily J, member 2)
- Kcne3 (potassium voltage-gated channel, Isk-related subfamily, gene 3)
- Kcnn2 (potassium intermediate/small conductance calcium-activated channel, subfamily N, member 2)
- Rnf207 (ring finger protein 207)
- Casq2 (calsequestrin 2)
- Cacnb3 (calcium channel, voltage-dependent, beta 3 subunit)
- Kcne1 (potassium voltage-gated channel, Isk-related subfamily, member 1)
- Kcne2 (potassium voltage-gated channel, Isk-related subfamily, gene 2)
- Kcnj5 (potassium inwardly-rectifying channel, subfamily J, member 5)
- Kcnj8 (potassium inwardly-rectifying channel, subfamily J, member 8)
- Dlg1 (discs large MAGUK scaffold protein 1)
- Kcnh2 (potassium voltage-gated channel, subfamily H (eag-related), member 2)
- Kcnd3 (potassium voltage-gated channel, Shal-related family, member 3)
- Kcnq1 (potassium voltage-gated channel, subfamily Q, member 1)
- Scn2b (sodium channel, voltage-gated, type II, beta)
- Cacna2d1 (calcium channel, voltage-dependent, alpha2/delta subunit 1)
- Kcna5 (potassium voltage-gated channel, shaker-related subfamily, member 5)

Set: GOBP_MEMBRANE_REPOLARIZATION_DURING_ACTION_POTENTIAL
membrane repolarization during action potential
Exact source: GO:0086011
